# gephyrin clustering involved in postsynaptic density assembly

Organism: Caenorhabditis elegans
Source: Gene Ontology annotations
Aspect: biological process
Evidence codes: IBA biological aspect of ancestor

The clustering process in which gephyrin molecules are localized to distinct domains in the postsynaptic density as part of postsynaptic density assembly. Gephyrin is a component of the postsynaptic protein network of inhibitory synapses.

Genes annotated directly (2):
- bam-2 (Neurexin-related protein bam-2): involved in, IBA
- nrx-1 (Neurexin-3-beta): involved in, IBA

Identifier: GO:0097116
Parent terms: is a protein localization to synapse; part of postsynaptic density assembly
